GO term: phosphotransferase activity, phosphate group as acceptor
Species: Sus scrofa
Database: Gene Ontology annotations
Description: Catalysis of the transfer of a phosphorus-containing group from one compound (donor) to a phosphate group (acceptor).
Identifier: GO:0016776
Parent terms: is a transferase activity, transferring phosphorus-containing groups
Child terms with annotated genes: inositol hexakisphosphate kinase activity (8); diphosphoinositol pentakisphosphate kinase activity (2); nucleoside diphosphate kinase activity (16); phosphomevalonate kinase activity (1); nucleoside triphosphate adenylate kinase activity (1); deoxynucleoside phosphate kinase activity, ATP as phosphate donor (6); farnesyl diphosphate kinase activity (1); nucleoside monophosphate kinase activity (14); protein serine pyrophosphorylase activity (1)
Aspect: molecular function
Evidence codes: IEA electronic annotation

Genes annotated directly: enables, IEA (4):
AK2 AK3 CMPK1 NME1

Further genes annotated to more specific terms (30):
- A0A287AZQ6
- A0A287BQC1
- A0A5G2QF48
- A0A5G2QKY7
- A0A8W4FKI6
- AK1 (adenylate kinase 1)
- AK4 (adenylate kinase 4)
- AK5 (adenylate kinase 5)
- AK6 (adenylate kinase 6)
- AK7 (adenylate kinase 7)
- AK8 (adenylate kinase 8)
- CMPK2 (cytidine/uridine monophosphate kinase 2)
- DTYMK (deoxythymidylate kinase)
- GUK1 (guanylate kinase 1)
- IP6K1 (inositol hexakisphosphate kinase 1)
- IP6K2 (inositol hexakisphosphate kinase 2)
- IP6K3 (inositol hexakisphosphate kinase 3)
- ITPKA (inositol-trisphosphate 3-kinase A)
- ITPKC (inositol-trisphosphate 3-kinase C)
- NME2 (NME/NM23 nucleoside diphosphate kinase 2)
- NME3 (NME/NM23 nucleoside diphosphate kinase 3)
- NME4 (NME/NM23 nucleoside diphosphate kinase 4)
- NME5 (NME/NM23 family member 5)
- NME6 (NME/NM23 nucleoside diphosphate kinase 6)
- NME7 (NME/NM23 family member 7)
- NME9 (NME/NM23 family member 9)
- PMVK (phosphomevalonate kinase)
- PPIP5K1 (diphosphoinositol pentakisphosphate kinase 1)
- PPIP5K2 (diphosphoinositol pentakisphosphate kinase 2)
- UAP1 (UDP-N-acetylglucosamine pyrophosphorylase 1)
